Set: Mouse Motor Cortex-cluster-Ror1+ Layer 6B Glutamatergic Neuron
Species: Mus musculus
Database: Enrichr library Azimuth 2023
Set type: marker genes of a cell type
Resource: https://azimuth.hubmapconsortium.org/

Genes (9):
- Cdh18 (cadherin 18)
- Fbxl7 (F-box and leucine-rich repeat protein 7)
- Hs3st4 (heparan sulfate (glucosamine) 3-O-sulfotransferase 4)
- Kcnab1 (potassium voltage-gated channel, shaker-related subfamily, beta member 1)
- Kirrel3 (kirre like nephrin family adhesion molecule 3)
- Ptn (pleiotrophin)
- Ror1 (receptor tyrosine kinase-like orphan receptor 1)
- Tafa5 (TAFA chemokine like family member 5)
- Tox (thymocyte selection-associated high mobility group box)
